GO term: positive regulation of apoptotic process
Species: Candida tropicalis MYA-3404
Database: Gene Ontology annotations
Description: Any process that activates or increases the frequency, rate or extent of cell death by apoptotic process.
Identifier: GO:0043065
Synonyms: up regulation of apoptosis; up-regulation of apoptosis; upregulation of apoptosis
Parent terms: is a regulation of apoptotic process; is a positive regulation of programmed cell death
Regulates: positively regulates apoptotic process
Aspect: biological process
Evidence codes: IEA electronic annotation

Genes annotated directly: acts upstream of or within, IEA (5):
- CYR1 (adenylate cyclase)
- CTRG_00688 (uncharacterized protein)
- NMA111 (Nma111p)
- RAS1 (Ras family GTPase)
- CTRG_01809 (uncharacterized protein)
